GO term: maternal behavior
Species: Bos taurus
Database: Gene Ontology annotations
Description: Female behaviors associated with the care and rearing of offspring.
Identifier: GO:0042711
Synonyms: maternal behaviour
Parent terms: is a parental behavior
Aspect: biological process
Evidence codes: IEA electronic annotation; ISS sequence or structural similarity

Genes annotated directly (1):
- OXTR (oxytocin receptor): involved in, ISS; IEA
